Set: MTA2 complex (human)
Species: Homo sapiens
Database: Enrichr library CORUM
Set type: subunits of a protein complex or assembly
Resource: http://mips.helmholtz-muenchen.de/genre/proj/corum/

Genes (9):
- CHD4 (chromodomain helicase DNA binding protein 4)
- HDAC1 (histone deacetylase 1)
- HDAC2 (histone deacetylase 2)
- MBD3 (methyl-CpG binding domain protein 3)
- MTA2 (metastasis associated 1 family member 2)
- RBBP4 (RB binding protein 4, chromatin remodeling factor)
- RBBP7 (RB binding protein 7, chromatin remodeling factor)
- SIN3A (SIN3 transcription regulator family member A)
- SIN3B (SIN3 transcription regulator family member B)
